Organism: Homo sapiens
Source: MSigDB 2026.2.Hs, Human Phenotype Ontology

Members (13):
- ITGA6 (integrin subunit alpha 6)
- C5 (complement C5)
- SMARCD2 (SWI/SNF related BAF chromatin remodeling complex subunit D2)
- ITGB4 (integrin subunit beta 4)
- DCLRE1C (DNA cross-link repair 1C)
- NEUROG3 (neurogenin 3)
- SKIC3 (SKI3 subunit of superkiller complex)
- SKIC2 (SKI2 subunit of superkiller complex)
- EPCAM (epithelial cell adhesion molecule)
- RAG1 (recombination activating 1)
- RAG2 (recombination activating 2)
- PLEC (plectin)
- SYK (spleen associated tyrosine kinase)

Set: HP_INTRACTABLE_DIARRHEA
Intractable diarrhea
Exact source: HP:0002041
